Disease: Breast size
Species: Homo sapiens
Database: DisGeNET, all sources
UMLS: C0425782
Class: Finding

Score 0.1 to 0.3 (16):
- ADSL (adenylosuccinate lyase)
- ESR1 (estrogen receptor 1)
- PEX14 (peroxisomal biogenesis factor 14)
- SERPINA1 (serpin family A member 1)
- TBX15 (T-box transcription factor 15)
- SNX17 (sorting nexin 17)
- ZNF365 (zinc finger protein 365)
- FAIM2 (Fas apoptotic inhibitory molecule 2)
- LMOD1 (leiomodin 1)
- MYEOV (myeloma overexpressed)
- SGSM3 (small G protein signaling modulator 3)
- VPS13C (vacuolar protein sorting 13 homolog C)
- MRTFA (myocardin related transcription factor A)
- FTO (FTO alpha-ketoglutarate dependent dioxygenase)
- RBPMS-AS1 (RBPMS antisense RNA 1)
- PGAM1P5 (phosphoglycerate mutase 1 pseudogene 5)
